Organism: Homo sapiens
Source: Enrichr library Reactome 2022
Set type: genes taking part in a curated pathway
Resource: https://reactome.org/download-data

Genes (247):
GPC5, MUC15, SRD5A3, SLC35D1, ADAMTS15, MMADHC, KERA, C1GALT1C1, CYP1B1, THSD7B, ADAMTS18, ABCA3, HSPG2, CYP27A1, PRELP, EXT1, B4GALT1, MUC7, PPY, FMO3, B4GAT1, MUC3B, CYP11B1, ACACA, GGT1,
MMUT, ADAMTS17, CHST14, PCCB, B3GALT6, SLPI, MOGAT2, ADAMTS1, C1GALT1, DPAGT1, ADAMTS3, UGT1A1, SFTPB, ADAMTS8, LARGE1, MUC12, ADAMTS6, HLCS, FDX2, ADAMTSL3, AGRN, VCAN, DAG1, PMEL, UBB,
LFNG, GCLM, ALG6, CSPG4, TPMT, ST3GAL3, ADAMTSL5, GNS, CSF2RB, UBA52, B3GLCT, MUC1, SFTPC, DOLK, CYP11A1, CHST6, CYP26B1, CYP19A1, GCLC, APRT, ADAMTS5, NUS1, OGN, MC2R, PRNP,
GPC6, SPON2, CUBN, THSD4, SDC4, SDC1, FDX1, GYS1, GFPT1, OPLAH, NOTCH4, RFT1, AHCY, ADAMTS19, CYP17A1, GYG1, NOTCH2, MAT1A, BCAN, ALG9, MCCC1, HPRT1, TBXAS1, G6PC3, POMC,
B4GALT7, FMOD, ADAMTS14, SEMA5B, ADAMTS7, SFTPA2, CSF2RA, MUC13, GYS2, MTRR, CYP2R1, CYP2U1, LCT, HEXB, POMT2, ADAMTSL4, ADAMTS16, GPC1, ADAMTSL2, SGSH, MOGS, SP8, GPC2, CYP4F22, ADAMTSL1,
PCCA, MTR, ADAMTS13, HGSNAT, MUC16, MAN1B1, FDXR, CYP27B1, SPON1, LUM, ADAMTS12, POMGNT1, MUC6, OMD, DPM3, SLC34A2, RPS27A, B3GAT3, EGFL7, UBC, ALG14, SBSPON, GYG2, GNE, MMACHC,
GAA, GALE, MUC5AC, GALT, GALNS, DCXR, MAOA, MUCL1, CTSA, ACY1, SLC37A4, RPIA, CYP26C1, TCN2, ADAMTS9, SFTPD, THSD1, NOTCH1, ALG3, ACAN, LMBRD1, DPM1, ADAMTS4, G6PC1, PAH,
HEXA, THSD7A, CYP11B2, SDC3, GALNT3, THBS2, GALNT12, SFTPA1, AMN, CHST3, MMAB, GPC4, KHK, ALG2, ALG8, ADAMTS10, CHSY1, ADAMTS20, BGN, MUC19, MUC20, CYP7B1, IDH1, SEMA5A, DPM2,
SLC26A2, ALG11, ALDOB, ABCD4, NCAN, PPP1R3C, IDS, PGM1, NOTCH3, GLB1, UGT1A4, MUC2, PMM2, MUC21, ADAMTS2, ARSB, SDC2, ALG13, MCCC2, PROC, DCN, THBS1, MUC5B, NAGLU, IDUA,
PAPSS2, MUC17, ADA, ALG12, DHDDS, GALK1, MUC4, GUSB, NHLRC1, CYP24A1, CD320, SPAM1, GPC3, TALDO1, CSPG5, CYP21A2, ALG1, GBE1, CFP, CBLIF, MPDU1, POMT1

Set: Diseases Of Metabolism R-HSA-5668914
